PUM2 (Homo sapiens): relations recorded in curated interaction databases

PUM2 interacts with AKAP1 (BioGRID) [PMID 34079125]; ALG13 (BioGRID) [PMID 29395067]; ANKRD17 (BioGRID) [PMID 29395067]; APOBEC3D (BioGRID) [PMID 33961781]; ATG5 (IntAct) [PMID 20562859]; AURKA (BioGRID) [PMID 21589936]; BACE2 (BioGRID) [PMID 33961781]; BMI1 (IntAct/BioGRID) [PMID 24457600, 34316702]; BOLL (IntAct) [PMID 15806553]; CBX6 (BioGRID) [PMID 33961781]; CDX1 (IntAct/BioGRID) [PMID 28514442, 33961781]; CELF1 (BioGRID) [PMID 29395067]; CELF5 (IntAct/BioGRID) [PMID 28514442, 33961781]; CLASRP (IntAct/BioGRID) [PMID 28514442, 33961781]; CNOT2 (BioGRID) [PMID 29395067]; CNOT9 (BioGRID) [PMID 29395067]; CPEB1 (IntAct/BioGRID) [PMID 35140242]; CPEB4 (BioGRID) [PMID 29395067]; DAZ1 (BIND/IntAct/BioGRID/HPRD) [PMID 12511597]; DAZ2 (BioGRID) [PMID 33961781]; DAZ3 (HPRD) [PMID 12511597]; DAZ4 (HPRD) [PMID 12511597]; DAZL (IntAct/BioGRID/HPRD) [PMID 12511597, 15806553, 29395067]; DIABLO (BioGRID) [PMID 32877691]; DICER1 (IntAct) [PMID 21858095].
PUM2 interacts with EIF4ENIF1 (BioGRID) [PMID 29395067]; ELAVL1 (BioGRID) [PMID 19322201]; ELAVL2 (IntAct/BioGRID) [PMID 28514442, 33961781]; ESR1 (IntAct/BioGRID) [PMID 31527615]; ESR2 (BioGRID) [PMID 29509190]; FAM120A (BioGRID) [PMID 33961781]; FAM120C (BioGRID) [PMID 29395067]; FBXO45 (BioGRID) [PMID 33961781]; FMR1 (BioGRID) [PMID 29395067]; FUBP3 (BioGRID) [PMID 29395067]; G3BP1 (BioGRID) [PMID 26777405]; GLDC (BioGRID) [PMID 34244482]; GNB2 (BioGRID) [PMID 37689310]; GSPT2 (BioGRID) [PMID 33961781]; GUSBP5 (BioGRID) [PMID 33961781]; HAPSTR1 (BioGRID) [PMID 33660365]; HECTD1 (BioGRID) [PMID 33961781]; HELZ (BioGRID) [PMID 29395067]; HNRNPC (BioGRID) [PMID 33961781]; HNRNPCL1 (BioGRID) [PMID 33961781]; HNRNPH1 (BioGRID) [PMID 26760575]; IGF2BP2 (BioGRID) [PMID 29395067]; IKZF5 (BIND) [PMID 12511597]; ILF2 (IntAct/BioGRID) [PMID 26186194, 28514442, 33961781]; LARP4B (BioGRID) [PMID 33961781].
PUM2 interacts with LIN28A (BioGRID) [PMID 33961781]; LITAF (IntAct/BioGRID) [PMID 28514442, 33961781]; LOXL4 (BioGRID) [PMID 33961781]; LSM14A (BioGRID) [PMID 29395067]; MED23 (IntAct/HPRD) [PMID 12421765]; MED4 (BioGRID) [PMID 12421765]; METTL14 (BioGRID) [PMID 36597993]; MEX3B (BioGRID) [PMID 29395067]; MIR128-2 (BioGRID) [PMID 28431233]; MIR17 (BioGRID) [PMID 28431233]; MIR199A1 (BioGRID) [PMID 28431233]; MIR199A2 (BioGRID) [PMID 28431233]; MIR214 (BioGRID) [PMID 28431233]; MIR221 (BioGRID) [PMID 28431233]; MIR92A2 (BioGRID) [PMID 28431233]; MIRLET7A1 (BioGRID) [PMID 28431233]; MIRLET7A2 (BioGRID) [PMID 28431233]; MIRLET7A3 (BioGRID) [PMID 28431233]; MIRLET7B (BioGRID) [PMID 28431233]; MIRLET7E (BioGRID) [PMID 28431233]; MIRLET7F1 (BioGRID) [PMID 28431233]; MIRLET7F2 (BioGRID) [PMID 28431233]; MIRLET7G (BioGRID) [PMID 28431233]; MKRN2 (BioGRID) [PMID 29395067]; MOV10 (BioGRID) [PMID 29395067].
PUM2 interacts with MSI1 (BioGRID) [PMID 33961781]; MYC (BioGRID) [PMID 35013218]; NAA40 (BioGRID) [PMID 33916271]; NANOS1 (BIND/BioGRID/HPRD) [PMID 12690449]; NANOS3 (BioGRID) [PMID 18089289]; NR2C2 (BioGRID) [PMID 30463901]; NTRK1 (BioGRID) [PMID 25921289]; NUFIP2 (BioGRID) [PMID 33961781]; NUP35 (BioGRID) [PMID 32344865]; NUP42 (BioGRID) [PMID 33961781]; OR13C3 (BioGRID) [PMID 33961781]; OTUD4 (BioGRID) [PMID 29395067]; PABPC1 (BioGRID) [PMID 29395067]; PABPC5 (BioGRID) [PMID 33961781]; PAIP1 (BioGRID) [PMID 33961781]; PAIP2 (BioGRID) [PMID 29395067]; PAIP2B (BioGRID) [PMID 33961781]; PLEKHA4 (BioGRID) [PMID 31091453]; PRKN (BioGRID) [PMID 35509820]; PRRC2A (BioGRID) [PMID 29395067]; PRRC2B (BioGRID) [PMID 29395067]; PSMA5 (BioGRID) [PMID 35271311]; PSMG3 (BioGRID) [PMID 35271311]; PTBP3 (BioGRID) [PMID 33961781]; PUM1 (BIND/BioGRID) [PMID 11336708, 29395067].
PUM2 interacts with PURG (BioGRID) [PMID 33961781]; R3HDM2 (BioGRID) [PMID 29395067]; RBFOX2 (IntAct/BioGRID) [PMID 26186194, 28514442, 33961781]; RBM39 (BioGRID) [PMID 28302793]; RBM45 (IntAct/BioGRID) [PMID 26496610]; RBM47 (BioGRID) [PMID 29395067, 33961781]; RBMS1 (BioGRID) [PMID 29395067]; RBMS2 (BioGRID) [PMID 33961781]; RNF113A (BioGRID) [PMID 35819319]; RNF214 (BioGRID) [PMID 29395067]; RPTOR (BioGRID) [PMID 25940091]; RTP3 (BioGRID) [PMID 33961781]; SAMD1 (IntAct/BioGRID) [PMID 26496610]; SIAH1 (BioGRID) [PMID 30269240]; SMAP2 (BioGRID) [PMID 29395067]; SNRNP70 (BioGRID) [PMID 29802200]; SNW1 (IntAct) [PMID 20467437]; SPSB4 (BioGRID) [PMID 33961781]; STAU1 (BioGRID) [PMID 36232890]; STRBP (IntAct/BioGRID) [PMID 28514442, 33961781]; TBX5 (BioGRID) [PMID 35182466]; TNIP2 (BioGRID) [PMID 27609421]; TNRC6B (BioGRID) [PMID 29395067]; TRIM24 (BioGRID) [PMID 35803934]; TRIM25 (BioGRID) [PMID 29117863].
PUM2 interacts with TRIM50 (BioGRID) [PMID 28431233]; TRIM67 (BioGRID) [PMID 36215168]; UBAP2L (BioGRID) [PMID 29395067]; UNK (BioGRID) [PMID 29395067]; XRN1 (BioGRID) [PMID 29395067]; YBX2 (BioGRID) [PMID 33961781]; YTHDF1 (BioGRID) [PMID 29395067]; YTHDF2 (BioGRID) [PMID 29395067]; YTHDF3 (BioGRID) [PMID 29395067]; ZC3H7A (BioGRID) [PMID 29395067]; ZFP36 (BioGRID) [PMID 29395067]; ZRANB1 (BioGRID) [PMID 35944360].